# induction of positive chemotaxis

Organism: Homo sapiens
Source: Harmonizome dataset GO Biological Process Annotations 2023
Set type: biological process
Association: gene-biological process associations from curated gene annotations
Measurement: association by literature curation

Any process that initiates the directed movement of a motile cell or organism towards a higher concentration in a concentration gradient of a specific chemical. (Gene Ontology, GO_0050930)

Genes (11):
AZU1, CXCL12, CXCL8, IL16, MEN1, NTF3, PGF, VEGFA, VEGFB, VEGFC, VEGFD

Link: http://amigo.geneontology.org/amigo/term/GO_0050930
